GO term: aminergic neurotransmitter loading into synaptic vesicle
Species: Gallus gallus
Database: Gene Ontology annotations
Description: The active transport of aminergic neurotransmitters into a synaptic vesicle. This import is fuelled by an electrochemical gradient across the vesicle membrane, established by the action proton pumps.
Identifier: GO:0015842
Parent terms: is a amine transport; is a neurotransmitter loading into synaptic vesicle
Aspect: biological process
Evidence codes: IBA biological aspect of ancestor

Genes annotated directly (2):
- A0A8V0Z2H4: involved in, IBA
- SLC18A2 (solute carrier family 18 member A2): involved in, IBA
